# impaired sperm capacitation

Organism: Mus musculus
Source: Mouse Genome Informatics, Mammalian Phenotype annotations of single-gene genotypes

reduced ability or inability of spermatozoa to undergo the series of morphological and molecular maturational processes in the female genital tract that enable them to penetrate and fertilize an egg

Genes whose perturbation gives this phenotype (19):
- Adcy10 (adenylate cyclase 10): Adcy10<tm1Lex>/Adcy10<tm1Lex> PMID:16054031
- Adcy3 (adenylate cyclase 3): Adcy3<tm1Drs>/Adcy3<tm1Drs> PMID:15705663
- Arrdc5 (arrestin domain containing 5): Arrdc5<em1Oat>/Arrdc5<em1Oat> PMID:37069147
- Atp1a4 (ATPase, Na+/K+ transporting, alpha 4 polypeptide): Atp1a4<tm1Itl>/Atp1a4<tm1Itl> PMID:21187400
- Cabyr (calcium binding tyrosine phosphorylation regulated): Cabyr<em1Osb>/Cabyr<em1Osb> PMID:27802166
- Catsper3 (cation channel, sperm associated 3): Catsper3<tm1Clph>/Catsper3<tm1Clph> PMID:17227845
- Catsper4 (cation channel, sperm associated 4): Catsper4<tm1Clph>/Catsper4<tm1Clph> PMID:17227845
- Cftr (CF transmembrane conductance regulator): Cftr<tm1Unc>/Cftr<+> PMID:17519339
- Cst8 (cystatin 8 (cystatin-related epididymal spermatogenic)): Cst8<tm1Itl>/Cst8<tm1Itl> PMID:20811015
- Emc10 (ER membrane protein complex subunit 10): Emc10<tm1.2Smoc>/Emc10<tm1.2Smoc> PMID:29659949
- Kcnu1 (potassium channel, subfamily U, member 1): Kcnu1<tm1Cmsa>/Kcnu1<tm1Cmsa> PMID:20138882
- Pkdrej (polycystin (PKD) family receptor for egg jelly): Pkdrej<tm1Dgen>/Pkdrej<tm1Dgen> PMID:18562295
- Rnase9 (ribonuclease, RNase A family, 9 (non-active)): Rnase9<tm1.1Xen>/Rnase9<tm1.1Xen> PMID:24719258
- Septin4 (septin 4): Septin4<tm1Hs>/Septin4<tm1Hs> PMID:15737931
- Slc22a14 (solute carrier family 22 (organic cation transporter), member 14): Slc22a14<em1Fjw>/Slc22a14<em1Fjw> PMID:27811987
- Slc26a8 (solute carrier family 26, member 8): Slc26a8<tm1Ggac>/Slc26a8<tm1Ggac> PMID:17517695
- Smpd1 (sphingomyelin phosphodiesterase 1, acid lysosomal): Smpd1<tm1Esc>/Smpd1<tm1Esc> PMID:12213735
- Tmprss12 (transmembrane (C-terminal) protease, serine 12): Tmprss12<em1Huizh>/Tmprss12<em1Huizh> PMID:35547804
- Ube3a (ubiquitin protein ligase E3A): Ube3a<tm1Alb>/Ube3a<tm1Alb> PMID:11756548

Identifier: MP:0003666
Parent terms: is a abnormal sperm capacitation
